# tuberculosis

Organism: Homo sapiens
Source: Harmonizome dataset GeneRIF Biological Term Annotations
Set type: biological term
Association: gene-biological term associations from literature-supported statements describing functions of genes
Measurement: association by literature curation

A primary bacterial infectious disease that is located_in lungs, located_in lymph nodes, located_in pericardium, located_in brain, located_in pleura or located_in gastrointestinal tract, has_material_basis_in Mycobacterium tuberculosis, which is transmitted_by droplets released into the air when an infected person coughs or sneezes. (Human Disease Ontology, DOID_399)

Genes (245):
GSTT1, NOS2, MAF, IRGM, MIR155, CD247, LTA4H, CCL4, IRF1, CR1, SLC40A1, MIR132, ITGB1, IL12B, S100A8, CAMP, ABL2, IFNGR1, CCL1, PRKN, IFN1@, SLC22A5, TGFBR1, NFKB1, ALOX5,
KIF3A, SLC22A4, AGTR2, ALDH2, IFNA1, SLC39A2, BCL2, SOCS1, NR2C2, HK2, TKT, SERPINB9, ACP1, PYCARD, CD27, BPI, TP53, CYP2E1, BTNL2, TNFRSF1B, CD28, MARCO, KIR2DL3, CTSG, TGFBR2,
S100A4, ESD, KIR3DS1, GZMA, TNFRSF9, PACRG, MIF, ADA, FN1, MBL1P, CD4, IL4, TLR4, B3GAT1, FASLG, ARG1, CXCL10, GC, CCR5, SRC, TIRAP, SIGIRR, IFNG, AGER, MIR223,
PROCR, MIR26A2, LCN2, VDR, MBL2, SFRP1, MIR125B2, JUN, IL18, SOCS3, CYP27B1, TNFRSF1A, MMP1, IL17A, PEPD, CXCL9, LY96, IL6, MIR125B1, CCL15, CD209, LDHC, PRF1, TNC, FCN2,
IL23R, IL23A, CD274, CASP8, MRC1, IL9, SFTPA1, MMP9, MAP2K2, CCL5, NAT2, IL10RA, EREG, MICA, CCL3, MIR21, MC3R, SFTPD, ACKR2, EPX, IL12RB1, TGFB1, CASP1, GNLY, CD86,
CCL2, GAB2, ITGAX, THBD, SLC11A1, TLR1, SH2D1A, GSTM1, FOXP3, SLAMF1, ARPC4, VPS33B, CRP, TRG, CTSZ, CXCR4, TRD, RELA, PHGDH, FCGR1A, PIK3C3, IL1A, PECAM1, HLA-DQB1, RAF1,
P2RX7, CCL8, TLR6, IL27, CCL20, CD80, SFTPA2, IL2, IFNGR2, CALCA, PDCD1LG2, ANO9, IL24, CD1A, DEFA3, PGM1, CREB1, CCR2, IL22, CTNNB1, MMP3, CXCL12, C3, IL17F, IRF8,
TNFSF13, MYO18A, UBE3A, MAPK14, GLO1, CHIT1, VIM, HMGB1, ACE, PKP3, PPARG, SP110, TLR9, HP, HLA-DPB1, STAT1, WFDC2, APOE, MYD88, MUC16, CXCR2, PTPN22, ICOS, CCL3L1, NOD2,
HLA-A, TNF, TF, HLA-DQA1, TNFSF13B, C4B, KIR2DS1, CXCL8, HLA-E, HLA-DRB1, CYP3A4, HLA-B, IL32, PSMB9, PTX3, MCL1, EGFR, PDCD1, CD40LG, STAT3, MIR29A, IL10, DEFA1, IL1B, CISH,
NPC2, KIR2DS3, C1QA, TLR2, NCR1, DUSP14, NLRP3, CD5L, CD14, KLRK1, ITGA5, SPP1, CTLA4, HAVCR2, ABCB1, DEFB4A, NT5E, MIR26A1, PSMB8, BCL2A1
